TUBA1A (Homo sapiens): relations recorded in MSigDB transcription factor motif sets

TUBA1A has its expression controlled by CEBPA; CEBPB; FOXA1; FOXJ2; FOXO4; HNF1A; ITGAL; LEF1; NFIL3; REPIN1; SOX9; SP1; STAT5A; STAT6; UBP1; YY1.